PMC9204376-10689 2022 300 MOESM1 ESM.docx-0-ATM ATM
Homo sapiens, Enrichr library Rummagene kinases

Study: PMC9204376
Set type: gene sets mined from supplementary tables of open-access papers
Resource: https://rummagene.com/

Genes (19):
- POLD1 (DNA polymerase delta 1, catalytic subunit)
- SMARCB1 (SWI/SNF related BAF chromatin remodeling complex subunit B1)
- CEBPA (CCAAT enhancer binding protein alpha)
- PALB2 (partner and localizer of BRCA2)
- SDHC (succinate dehydrogenase complex subunit C)
- BRIP1 (BRCA1 interacting DNA helicase 1)
- FLCN (folliculin)
- RUNX1 (RUNX family transcription factor 1)
- DIS3L2 (DIS3 like 3'-5' exoribonuclease 2)
- MSH2 (mutS homolog 2)
- HOXB13 (homeobox B13)
- PTCH1 (patched 1)
- MEN1 (menin 1)
- NBN (nibrin)
- CDK4 (cyclin dependent kinase 4)
- BLM (BLM RecQ like helicase)
- TSC1 (TSC complex subunit 1)
- RAD51D (RAD51 paralog D)
- WT1 (WT1 transcription factor)
